Curated Gene Ontology annotations of one organism
Evidence codes: IDA direct assay

antibiotic biosynthetic process (biological process, GO:0017000)
- fur7 (Furaquinocin biosynthesis prenyltransferase): involved in, IDA PMID:20937800

ent-copalyl diphosphate synthase activity (molecular function, GO:0009905)
- ent-cdps (Ent-copalyl diphosphate synthase): enables, IDA PMID:17148547

ent-pimara-9(11),15-diene synthase activity (molecular function, GO:0052674)
- Q5KSN4 (Ent-pimara-9(11),15-diene synthase): enables, IDA PMID:17148547

transferase activity, transferring alkyl or aryl (other than methyl) groups (molecular function, GO:0016765)
- fur7: enables, IDA PMID:20937800

Organism: Streptomyces sp. KO-3988
